Acute Lung Injury
Homo sapiens, Harmonizome dataset HuGE Navigator Gene-Phenotype Associations

Acute lung injury (ALI) is a diffuse heterogeneous lung injury characterized by hypoxemia, non cardiogenic pulmonary edema, low lung compliance and widespread capillary leakage. ALI is caused by any stimulus of local or systemic inflammation, principally sepsis. (Experimental Factor Ontology, EFO_0004610)

Set type: phenotype
Association: gene-phenotype associations by automated GWAS curation
Measurement: genetic association by text-mining

Genes (37):
- TRAF6 (TNF receptor associated factor 6)
- MTHFR (methylenetetrahydrofolate reductase)
- ANGPT2 (angiopoietin 2)
- SUFU (SUFU negative regulator of hedgehog signaling)
- IL18 (interleukin 18)
- NFKB1 (nuclear factor kappa B subunit 1)
- IL10 (interleukin 10)
- DIO2 (iodothyronine deiodinase 2)
- GSTM1 (glutathione S-transferase mu 1)
- SOD3 (superoxide dismutase 3)
- FAS (Fas cell surface death receptor)
- FLT1 (fms related receptor tyrosine kinase 1)
- SFTPB (surfactant protein B)
- NQO1 (NAD(P)H quinone dehydrogenase 1)
- PPFIA1 (PPFI scaffold protein A1)
- TIRAP (TIR domain containing adaptor protein)
- MBL2 (mannose binding lectin 2)
- TNF (tumor necrosis factor)
- SERPINE1 (serpin family E member 1)
- APOA1 (apolipoprotein A1)
- GSTP1 (glutathione S-transferase pi 1)
- ACKR1 (atypical chemokine receptor 1 (Duffy blood group))
- VEGFA (vascular endothelial growth factor A)
- NAMPT (nicotinamide phosphoribosyltransferase)
- ACE (angiotensin I converting enzyme)
- IL6 (interleukin 6)
- NFKBIA (NFKB inhibitor alpha)
- IRAK1 (interleukin 1 receptor associated kinase 1)
- IRAK4 (interleukin 1 receptor associated kinase 4)
- GSTT1 (glutathione S-transferase theta 1)
- FAAH (fatty acid amide hydrolase)
- MYD88 (MYD88 innate immune signal transduction adaptor)
- POPDC3 (popeye domain cAMP effector 3)
- NFE2L2 (NFE2 like bZIP transcription factor 2)
- IRAK3 (interleukin 1 receptor associated kinase 3)
- CFTR (CF transmembrane conductance regulator)
- PRDX6 (peroxiredoxin 6)
